Gene list: LONGEVITY
Species: Homo sapiens
Database: Enrichr library GWAS Catalog 2025
Set type: genes mapped to variants associated with a trait
Resource: https://www.ebi.ac.uk/gwas

Genes (61):
AKR1C2 PKHD1 MAD1L1 LNPK COL5A1 SDAD1 TAFA1 TOMM40 NRDE2 BMPER BEND4 DACH1 FGD3 MINPP1 PGGT1B ZNF516 GABRB3 FAM13A STK24 BRAF EPHA6 TBX3 NRXN1 WDR72 ADGRD1
CDH4 IL6 APOC1 IMPG1 CSMD1 PRR18 TBC1D22A CARS1 FOXG1 SLC38A10 TPM4 APOE SVEP1 SYDE2 NCAM2 KCNA5 TMEM43 HNF1A RAC2 FSTL5 AKR1B15 FRK STK10 NTHL1 ZFP69B
MTHFD1 NOTCH4 SLC39A11 NUDT12 LRRFIP1 PCDH20 ASIC2 ABCC4 ZFYVE28 TRPM3 TGFA
